Organism: Homo sapiens
Source: Enrichr library Orphanet Augmented 2021
Set type: genes associated with a disease
Resource: http://www.orphadata.org/

Genes (101):
- ALPK1 (alpha kinase 1)
- ANKRD44 (ankyrin repeat domain 44)
- AOAH (acyloxyacyl hydrolase)
- ARHGAP15 (Rho GTPase activating protein 15)
- BEST1 (bestrophin 1)
- BIN2 (bridging integrator 2)
- BRD10 (bromodomain containing 10)
- C1orf162 (chromosome 1 open reading frame 162)
- CARINH (colitis associated IRF1 antisense regulator of intestinal homeostasis)
- CD84 (CD84 molecule)
- CFLAR (CASP8 and FADD like apoptosis regulator)
- CLEC12A (C-type lectin domain family 12 member A)
- CLEC7A (C-type lectin domain containing 7A)
- CNOT6L (CCR4-NOT transcription complex subunit 6 like)
- CREBRF (CREB3 regulatory factor)
- CTSS (cathepsin S)
- CYB5R4 (cytochrome b5 reductase 4)
- CYLD (CYLD lysine 63 deubiquitinase)
- CYSLTR2 (cysteinyl leukotriene receptor 2)
- CYTH4 (cytohesin 4)
- DDX60L (DExD/H-box 60 like)
- DENND4A (DENN domain containing 4A)
- DOCK10 (dedicator of cytokinesis 10)
- DOCK8 (dedicator of cytokinesis 8)
- DPYD (dihydropyrimidine dehydrogenase)
- EVI2A (ecotropic viral integration site 2A)
- EVI2B (ecotropic viral integration site 2B)
- FGL2 (fibrinogen like 2)
- FYB1 (FYN binding protein 1)
- GIT2 (GIT ArfGAP 2)
- GPCPD1 (glycerophosphocholine phosphodiesterase 1)
- GPR155 (G protein-coupled receptor 155)
- GPR18 (G protein-coupled receptor 18)
- GPR183 (G protein-coupled receptor 183)
- GPR65 (G protein-coupled receptor 65)
- GVINP1 (GTPase, very large interferon inducible pseudogene 1)
- HACD4 (3-hydroxyacyl-CoA dehydratase 4)
- HECA (HECA ribonucleoprotein granule regulator)
- HIPK3 (homeodomain interacting protein kinase 3)
- HYCC2 (hyccin PI4KA lipid kinase complex subunit 2)
- IGSF6 (immunoglobulin superfamily member 6)
- IL16 (interleukin 16)
- ITGAX (integrin subunit alpha X)
- ITK (IL2 inducible T cell kinase)
- ITSN2 (intersectin 2)
- JAK2 (Janus kinase 2)
- KAT2B (lysine acetyltransferase 2B)
- LDHAP2 (lactate dehydrogenase A pseudogene 2)
- LILRA1 (leukocyte immunoglobulin like receptor A1)
- LNPEP (leucyl and cystinyl aminopeptidase)
- LRRK2 (leucine rich repeat kinase 2)
- LST1 (leukocyte specific transcript 1)
- LYST (lysosomal trafficking regulator)
- MAP3K2 (mitogen-activated protein kinase kinase kinase 2)
- MBNL1 (muscleblind like splicing regulator 1)
- MEFV (MEFV innate immunity regulator, pyrin)
- MNDA (myeloid cell nuclear differentiation antigen)
- MORC3 (MORC family CW-type zinc finger 3)
- MS4A6A (membrane spanning 4-domains A6A)
- MS4A7 (membrane spanning 4-domains A7)
- MYO1F (myosin IF)
- NAIP (NLR family apoptosis inhibitory protein)
- NCKAP1L (NCK associated protein 1 like)
- NLRP3 (NLR family pyrin domain containing 3)
- P2RX7 (purinergic receptor P2X 7)
- PAG1 (phosphoprotein membrane anchor with glycosphingolipid microdomains 1)
- PARP8 (poly(ADP-ribose) polymerase family member 8)
- PHC3 (polyhomeotic homolog 3)
- PLEK (pleckstrin)
- PLXNC1 (plexin C1)
- PTPN22 (protein tyrosine phosphatase non-receptor type 22)
- PTPRC (protein tyrosine phosphatase receptor type C)
- PTPRE (protein tyrosine phosphatase receptor type E)
- PXK (PX domain containing serine/threonine kinase like)
- RC3H1 (ring finger and CCCH-type domains 1)
- RGS18 (regulator of G protein signaling 18)
- RNASEL (ribonuclease L)
- SAMD9L (sterile alpha motif domain containing 9 like)
- SIGLEC9 (sialic acid binding Ig like lectin 9)
- SIRPB1 (signal regulatory protein beta 1)
- SLA (Src like adaptor)
- SLC12A6 (solute carrier family 12 member 6)
- SLFN12L (schlafen family member 12 like)
- SNRK (SNF related kinase)
- SSH2 (slingshot protein phosphatase 2)
- SYNE3 (spectrin repeat containing nuclear envelope family member 3)
- TAGAP (T cell activation RhoGTPase activating protein)
- TAOK3 (TAO kinase 3)
- TCP11L2 (t-complex 11 like 2)
- TET2 (tet methylcytosine dioxygenase 2)
- TLR1 (toll like receptor 1)
- TRAF3IP3 (TRAF3 interacting protein 3)
- TUT7 (terminal uridylyl transferase 7)
- UBR2 (ubiquitin protein ligase E3 component n-recognin 2)
- USP15 (ubiquitin specific peptidase 15)
- VCPIP1 (valosin containing protein interacting protein 1)
- VPS13C (vacuolar protein sorting 13 homolog C)
- XAF1 (XIAP associated factor 1)
- XRN1 (5'-3' exoribonuclease 1)
- ZEB2 (zinc finger E-box binding homeobox 2)
- ZNF800 (zinc finger protein 800)

Gene list: Attenuated Chediak-Higashi syndrome ORPHA:352723
